Organism: Homo sapiens
Source: Enrichr library Rare Diseases AutoRIF Gene Lists
Set type: genes associated with a disease
Resource: https://amp.pharm.mssm.edu/geneshot/

Genes (180):
ITCH, CD2, IHH, OAT, CHIA, MAZ, OSCAR, PTHLH, IDH2, TGFB1, C2, SELL, CLC, RUNX2, FES, LPP, FGF2, CAST, LIF, CD52, POR, AIDA, MEN1, BAG3, FH,
CEACAM5, COL2A1, CDKN1A, HIF1A, SOX4, PTH, ERG, CDKN2A, IL10, CTSK, POLI, NISCH, TES, PAM, EBP, POLE, HMGA1, BAD, MMP13, DDIT3, NFATC1, MKI67, MALL, CCN2, STAT3,
GAN, MTOR, IMP3, INHA, BCR, C7, BRAF, HDC, KIT, NUMB, MARCO, NAPB, PALM, PDGFRB, PDGFRA, CD163, PRKN, ARC, NFIB, YAP1, ZBTB7A, GADD45B, MGMT, C5, SRC,
SOX9, NCAM1, SDHC, BLM, AMACR, CD14, CAPS, CSK, LARS1, KIN, ERBB2, PIP, CD19, TG, CXCR4, PTPN11, MAK, SOX10, ADAM28, SDHD, FGFR3, FGF1, BIK, MDM2, PTS,
FOS, FAS, MPI, BCL2L1, RBL1, PTH1R, MAL, GPI, VEGFA, TP53, CD4, PTGS2, ANG, STRADA, LHFPL6, HMGB1, SP7, PRB1, REN, GFAP, TGFB3, C6, INS, HP, CD68,
SDHA, CD55, NF1, DPT, EGF, HMGA2, BOLL, TERT, CHAD, MTAP, BCL2L11, LAT, IDH1, HGS, CDK4, GAL, EXTL2, AURKA, CCN1, KY, GLI3, RHO, NFATC2, CYP27B1, TNF,
MSC, SDHB, CCN4, ANO1, PCNA, COIL, CPD, CD99, SOX11, MVD, E2F3, MCM6, MATN3, PIK3CA, EWSR1, TNFSF11, MARS1, TGFB2, PGLS, CD34, LTBP1, FRY, PTEN, CD33, CASP3,
MYC, PELO, SOST, IDE, FUS

Gene list: Chondroma
